Organism: Homo sapiens
Source: ChEA3 tissue library, ovary
Content: genes co-expressed with the factor in samples of this tissue

Co-expressed genes (300):
ST13P10, TMOD4, RHOQP2, RP11-175P19.2, KRTAP4-1, MRPL45P1, PTP4A1P6, MTND6P19, RP11-131J4.12, ALMS1P1, OR2H5P, AC012493.1, OR5AC4P, TAAR4P, RP11-21I4.2, IGHV3-57, RP1-290I10.2, OR4Q1P, OSBPL9P2, RP5-1025A1.2, RP11-378I6.2, RP11-338N12.1, SUCLA2P3, RP11-123C21.3, NCAPGP2,
RP11-885B4.2, CTC-232H10.1, RP11-359H3.1, EZHIP, AC092570.1, AC009474.1, ELOCP2, RP4-792G4.3, RP1-276J11.3, UGT1A13P, VENTXP4, RP11-728C8.1, RP11-395G17.1, RP11-745I13.1, AC078899.3, HMGB3P14, FBXO36P1, MANSC4, RPS4XP19, MTND1P35, RP11-126F18.2, YAP1P1, RP11-428P16.3, AC105052.1, RPL5P20,
RFTN1P1, IGHV3OR16-6, AC025263.3, SSX4, SSX4B, KB-1396H2.2, AC103563.7, BX842568.2, ECD, OR10G7, VPS26AP1, PXT1, RP11-244K5.6, OR4A1P, RP11-252O18.3, GS1-165B14.2, MCHR2, RP11-339A11.1, TMC7, AC026271.5, NAP1L2, HDAC1P2, RP11-445O16.2, RP11-386I23.1, RP5-837I24.1,
RP11-290O12.1, RP1-190J20.2, RP11-123M21.2, RPS7P9, CD1A, U91328.2, RP11-1217F2.21, CATSPER3, RP11-203L2.3, SLC25A41, BDH2P1, RP1-153P14.3, RP11-1217F2.9, IKZF2, RPL7AP56, CHCHD3, HCG4P3, TRAV4, PABPC1L2A, RP11-435I10.4, HINT2P1, TOMM20P2, AP000350.6, KB-1572G7.4, HNRNPA1P21,
NDUFS4, RP11-392E22.9, BARX2, OR10T1P, RP11-540B6.3, MAJIN, RBM22P2, ZBED10P, TMEM117, ACSL6, IMPDH1P11, KCNMB3, RP11-99A14.1, LINC00680, RP11-241F15.10, RP13-225O21.5, RPL7L1P10, LCTL, PFN1P1, RPL26P30, AADACL2, BTNL8, RPS3AP39, HDAC8, LILRB2,
AMD1P3, RP11-365D23.4, WDR45, GTF2IRD1P1, ADAP1, NF1P12, CHCHD4P3, MAP6, FAR2P3, THRAP3P1, OR9Q2, RP11-402K9.1, RP11-10G12.2, NOS2P3, IMMP1LP1, CTNNBL1, CPXCR1, AC000078.5, PDE6A, RP11-56M3.1, RP11-47I22.4, RP11-536C10.12, LCA5L, LRP2BP, RMI1,
C9orf152, RPL12P4, AC087499.5, DNAJA1P1, KCNAB3, RP11-1223D19.2, CSNK2A3, PRELID1P4, FRMPD3, AC139103.1, AGGF1P3, MRPL37P1, UBTFL9, CES5AP1, ARHGAP42P1, TTC14, CTC-308K20.3, NPM1P33, HNRNPA1P36, CYB5D1, RP11-249L21.4, FBXO24, TRPV5, PGAM1P5, B3GAT2,
SHISA9, ZNF507, AC105339.1, LMOD3, RNF217, ZMAT1, SPTLC1, TTC16, FBXL8, SPATA31C1, PHB1P19, ZC3H15, ADAM12, AC110615.1, RPS3AP46, AC126544.4, ZCCHC9, SPICE1, ASTE1, CCDC30, RP11-90H3.1, AFG2A, NUTM2A, SCART1, PFN1P2,
KRABD2, MTND2P40, RP4-814D15.2, OR4A14P, RP11-724O16.1, THAP12P2, ACTG1P9, RP11-102M11.1, CTD-2528L19.4, NPM1P28, ZFP30, RASA3, ANGEL2, FARSBP1, RPL21P32, AC006328.1, AC012005.2, HNRNPA1P73, CDCA3, OR7E117P, MTND1P34, RP3-415N12.1, MRPL49P1, SETP11, AC005776.1,
HORMAD1, RP11-42O15.2, DISP2, HIGD1C, RP11-310H4.6, CTA-415G2.2, RP11-5A11.2, RPL5P18, RP5-1132H15.3, SPMIP3, MAP1LC3B2, CTAGE11P, ZNF736P8Y, RP11-18B3.3, KIF5B, AL121657.4, LSMEM1, ANKRD62P1, RP11-2G17.1, RP11-204E4.4, NDE1, DSTNP2, GPX1P2, RP11-107K17.2, COX6CP8,
BTBD10P2, AC138517.6, RP11-350D17.3, KLHL27, RHOXF2B, RPL12P14, RP11-332O19.2, FAM133CP, RSPH14, RP11-317B7.2, ETF1P1, RP11-22B10.3, RP13-93L13.1, BNIP3P29, MTCO3P17, AC023128.2, RP11-531F16.3, ERLEC1P1, RP3-388M5.8, AC092106.1, ETV3L, PPATP1, MPHOSPH8, HNRNPKP3, RP3-405J10.5,
USP8P1, RP11-744D14.1, HNRNPA1P11, SETP22, FLACC1, EEF1A1P39, RP11-569D9.5, TERF1P1, MOG, RP11-481A20.10, IL6STP1, CBX3P5, RP11-484D2.3, RPL31P7, RP1-232L22__B.1, ARPC4, SEPTIN14P12, MTA3, POLR3C, SYCP3, TADA2A, HSD3BP5, RP11-58E21.1, RP11-257I8.1, CTD-2083E4.5

Transcription factor: ZSCAN4 (zinc finger and SCAN domain containing 4)
